Organism: Homo sapiens
Source: DisGeNET, curated associations
Class: Congenital Abnormality

Associated genes (16):
- ZIC1 (Zic family zinc finger 1): score 0.60; CTD, ORPHANET; 1 papers
- ERF (ETS2 repressor factor): score 0.40; CTD; 1 papers
- FGFR2 (fibroblast growth factor receptor 2): score 0.40; CTD; 3 papers
- TWIST1 (twist family bHLH transcription factor 1): score 0.40; CTD; 1 papers
- BMP2 (bone morphogenetic protein 2): score 0.30; CTD; 1 papers
- EFNB1 (ephrin B1): score 0.30; CTD; 1 papers
- EZH2 (enhancer of zeste 2 polycomb repressive complex 2 subunit): score 0.30; CTD; 1 papers
- FGFR1 (fibroblast growth factor receptor 1): score 0.30; CTD; 0 papers
- SMAD6 (SMAD family member 6): score 0.30; CTD; 0 papers
- NELL1 (neural EGFL like 1): score 0.30; CTD; 1 papers
- TCF12 (transcription factor 12): score 0.30; CTD; 1 papers
- BBS9 (Bardet-Biedl syndrome 9): score 0.30; CTD; 1 papers
- IFT122 (intraflagellar transport 122): score 0.30; CTD; 1 papers
- WDR35 (WD repeat domain 35): score 0.30; CTD; 1 papers
- ALX4 (ALX homeobox 4): score 0.30; CTD; 0 papers
- FREM1 (FRAS1 related extracellular matrix 1): score 0.30; CTD; 0 papers

Disease: Acrocephaly
UMLS: C0030044
